IRAK3 (interleukin 1 receptor associated kinase 3)
Homo sapiens, KEA3, PhosD.All library

Content: substrates predicted by PhosD

Predicted substrates (32):
- LIG4 (DNA ligase 4)
- PSMA2 (proteasome 20S subunit alpha 2)
- TRIM33 (tripartite motif containing 33)
- PSMA1 (proteasome 20S subunit alpha 1)
- RPA1 (replication protein A1)
- RAD23A (RAD23 nucleotide excision repair protein A)
- UHRF1 (ubiquitin like with PHD and ring finger domains 1)
- RNF185 (ring finger protein 185)
- RBX1 (ring-box 1)
- PSMA7 (proteasome 20S subunit alpha 7)
- PSMA3 (proteasome 20S subunit alpha 3)
- RNF2 (ring finger protein 2)
- NSD2 (nuclear receptor binding SET domain protein 2)
- RPA3 (replication protein A3)
- TRIM24 (tripartite motif containing 24)
- BRCA1 (BRCA1 DNA repair associated)
- BMI1 (BMI1 proto-oncogene, polycomb ring finger)
- CHD3 (chromodomain helicase DNA binding protein 3)
- TRAF6 (TNF receptor associated factor 6)
- TOPORS (TOP1 binding arginine/serine rich protein, E3 ubiquitin ligase)
- DNMT3B (DNA methyltransferase 3 beta)
- SMARCAD1 (SNF2 related chromatin remodeling ATPase with DExD box 1)
- UBQLN2 (ubiquilin 2)
- CREBBP (CREB binding lysine acetyltransferase)
- RPA2 (replication protein A2)
- DNMT3A (DNA methyltransferase 3 alpha)
- PSMA4 (proteasome 20S subunit alpha 4)
- SMARCA4 (SWI/SNF related BAF chromatin remodeling complex subunit ATPase 4)
- AMFR (autocrine motility factor receptor)
- AIRE (autoimmune regulator)
- TRIM28 (tripartite motif containing 28)
- PSMA5 (proteasome 20S subunit alpha 5)
